Phenotype: abnormal locomotor response to cocaine
Species: Rattus norvegicus
Database: Rat Genome Database, Mammalian Phenotype annotations
Description: any anomaly in locomotor activity following an acute or repeated exposure to the psychostimulant cocaine
Identifier: MP:0020871
Parent terms: is a abnormal locomotor behavior; is a abnormal behavioral response to cocaine
Child terms with annotated genes: abnormal locomotor sensitization to cocaine (1)

Genes whose perturbation gives this phenotype (1):
- Ghsr (growth hormone secretagogue receptor): PMID:21790898
